TMEM181
Homo sapiens, miEAA, NPInter mature

microRNAs (10):
- hsa-miR-23a-3p
- hsa-miR-23b-3p
- hsa-miR-27a-3p
- hsa-miR-27b-3p
- hsa-miR-3182
- hsa-miR-509-3p
- hsa-miR-513b-5p
- hsa-miR-571
- hsa-miR-649
- hsa-miR-935
